SLC38A1 (Homo sapiens): relations recorded in MSigDB transcription factor motif sets

SLC38A1 has its expression controlled by ATF1; ATF2; ATF3; CEBPG; CREB1; E2F1; JUN; LEF1; MAZ; PAX4; RB1; SP1; STAT6; TFDP1; ZEB1.